Organism: Saccharomyces cerevisiae S288C
Source: Saccharomyces Genome Database phenotype annotations

Genes whose perturbation gives this phenotype (1):
- TLD1 (triglyceride-associated lipolysis regulator TLD1): null, classical genetics, decreased levels of mannose in the cell wall PMID:34482605

Phenotype: chemical compound accumulation: decreased (mannose)
Parent terms: is a chemical compound accumulation: decreased
